Organism: Homo sapiens
Source: Harmonizome dataset GeneSigDB Published Gene Signatures
Set type: PubMedID
Association: gene-PubMedID associations by PubMedID of publication reporting gene signature
Measurement: association by data aggregation

Genes (1150):
A4GALT, AAK1, ABCG2, ABHD16A, ABT1, ACADS, ACHE, ACOX1, ACP6, ACSM2A, ACTA2, ACTN3, ACTR2, ACVR1, ACY1, ACYP2, ADAM2, ADAM28, ADAM5, ADGRE1, ADGRG1, ADM, ADRB1, AEBP1, AGAP3,
AGO3, AGRN, AGTR2, AHCYL1, AK4, AKIRIN2, ALDH2, ALDH7A1, ALDOA, ALDOC, ALOX12B, ALOX15, ALOX15B, ALYREF, AMACR, AMY2B, ANK1, ANK3, ANKRD10, ANKRD28, ANKZF1, ANP32B, ANPEP, AOC3, AOPEP,
APBB2, APLNR, APOE, APRT, AQP1, ARF4, ARFGAP2, ARFGEF1, ARHGDIB, ARHGEF5, ARL2, ARTN, ASB6, ASIP, ASPRV1, ATF3, ATF4, ATF6B, ATOH1, ATP2A3, ATP5F1E, ATP5MC1, ATP5MC2, ATP6V1B2, ATXN7L1,
ATXN7L3B, AURKB, AXL, B3GNT1, BAG2, BAG6, BAIAP2, BASP1, BATF3, BCAN, BCAT1, BCKDHB, BCL2L10, BCL2L11, BDKRB1, BEX1, BGN, BLCAP, BLZF1, BMP4, BMX, BNIP2, BPHL, BRD2, BSG,
BTBD1, BTD, BTG3, BTG4, BUB1, C1QTNF1, C1R, C2CD5, C9orf40, CA2, CAB39, CACNA1B, CACNA1C, CACNA1E, CACNA1H, CALM2, CALM3, CAMK2A, CAND1, CANT1, CAPG, CAPN10, CAPN2, CAPN6, CAPZA2,
CASP14, CASP3, CASP9, CAV1, CAVIN1, CBLN1, CBR3, CBX6, CCDC50, CCK, CCL11, CCL22, CCL4, CCN3, CCNG2, CCNI, CCR4, CCS, CCT4, CCT5, CD14, CD151, CD24, CD34, CD44,
CD5, CD59, CD81, CD9, CD93, CDC26, CDC50A, CDK1, CDK11B, CDK18, CDK2AP1, CDK5R1, CDK5R2, CDK5RAP3, CDKN1A, CEBPA, CEBPD, CELA1, CELF1, CELSR2, CENPC, CERS2, CES1, CFD, CFHR2,
CGGBP1, CHCHD6, CHFR, CHMP1B, CHRD, CHRNA7, CHRNB1, CISD1, CKS1B, CLDN25, CLDN4, CLIC4, CLK1, CLN8, CMA1, CMAS, CMTM6, CNIH2, COL12A1, COL13A1, COL3A1, COL4A1, COL6A3, COL9A2, COPS7B,
COX17, COX5A, COX6A1, COX6B1, COX6B2, COX7B, COX7C, COX8BP, CPA3, CPLX1, CPN1, CPNE3, CPT1B, CPT2, CRABP1, CRAT, CRB3, CREB3L1, CREBRF, CREG1, CRK, CRTAP, CRX, CRYAA, CRYGC,
CSN3, CSNK1D, CSNK1E, CSNK2A2, CST3, CTBP2, CTLA4, CTNNA1, CTNND2, CTRB1, CTSC, CTSL, CTTN, CUBN, CUX1, CWC15, CWF19L1, CXCR4, CYBC1, CYC1, CYP2C8, CYP2F1, CYP8B1, DAB1, DAB2,
DALRD3, DAXX, DCAF12, DCC, DCP1A, DDAH2, DDX24, DDX3X, DDX47, DDX50, DEGS2, DENND5A, DGAT1, DGCR6, DHODH, DHX16, DHX9, DLD, DLX2, DLX6-AS1, DMTN, DNAAF5, DNAJB2, DNAJB5, DNMT1,
DNPEP, DNTT, DOLPP1, DPEP3, DPF2, DR1, DSTN, DUSP16, DUSP6, DUSP9, DYNLL2, DYNLRB1, EBI3, ECE1, EDEM3, EEF1B2, EFNA1, EFNA3, EFNB1, EIF2A, EIF3B, EIF3L, EIF4A2, ELAVL1, ELF1,
ELL2, EMC10, EMC6, EMC8, EMCN, EMP2, ENO3, EPB41L4A, EPHA2, EPHA4, EPHX2, EPOR, EPRS1, ERCC5, EREG, ERF, ERLIN1, ERO1A, ERP29, ETF1, ETNK1, ETS1, ETV1, ETV4, EWSR1,
EXT2, EYA1, F10, F11R, FABP5, FADS1, FAH, FAM107B, FAM3C, FAU, FBN2, FBRS, FBXL15, FBXL3, FBXO3, FBXO6, FBXO8, FBXW4, FCGR1A, FERMT3, FEZF2, FGF11, FGFR1, FHL1, FKBP9,
FKBPL, FLII, FLT3, FMN1, FN1, FNBP4, FOSB, FOXA3, FOXC2, FOXD2, FOXD3, FOXK1, FOXK2, FOXM1, FPGS, FSCN1, FSHR, FURIN, FXYD2, FZD8, G6PD, GAB1, GABARAPL1, GALK1, GALM,
GALR2, GAMT, GAPDHS, GATA2, GCAT, GCLM, GCNT1, GCSH, GDF11, GDF3, GDF5, GDPD5, GIPC1, GJA3, GJA4, GJB6, GLRA1, GLRX, GLRX3, GLTP, GLUD1, GMFG, GML, GNA12, GNA13,
GNAI3, GNAO1, GNAS, GNG11, GNG12, GNRH1, GOLGA4, GOLPH3, GOT2, GP5, GPM6B, GPR162, GPR27, GPR3, GPR50, GPX5, GRID1, GRIK5, GRIN2C, GRN, GSTA2, GSTM1, GSTM3, GSTM5, GTF2B,
GTF3C4, GUCA1A, H2BP2, HADH, HAT1, HCN2, HERPUD1, HES5, HGFAC, HHEX, HIC1, HIF3A, HIGD1A, HLA-A, HLA-G, HLTF, HLX, HMCES, HMGA1, HMGB1, HMX1, HMX3, HNRNPA2B1, HNRNPH1, HNRNPK,
HNRNPUL2, HOXA10, HOXA13, HOXA4, HOXA6, HOXB7, HOXD12, HPX, HRK, HS3ST3A1, HSD17B11, HSD17B2, HSD3B7, HSF2, HSP90AB1, HSPA4, HSPA5, HSPA9, HSPB8, HTATSF1, HTR3A, HUWE1, IARS2, ICMT, ID1,
IDH2, IDH3A, IFI16, IFITM2, IFT46, IGFALS, IGFBP1, IGFBP4, IGLL1, IL11RA, IL1A, IL4, IL9R, ILF3, IMMT, INHA, INPP1, INPP5J, IPO7, IRF8, ISCA1, ISLR, ITGA7, ITGA8, ITGAV,
ITGB1, ITGB5, ITLN1, IVNS1ABP, JAG2, JAK3, JPH3, JUNB, KCNA1, KCND3, KCNE1, KCNJ15, KCNJ6, KCNJ9, KCNS1, KDELR2, KHK, KIAA0930, KIAA2013, KIF22, KIF5A, KIT, KLC2, KLF1, KLF4,
KLF5, KLF6, KLK1, KLK3, KLK6, KMT2A, KRT18, KRT35, KRT36, KRT4, KRT6B, KRT7, KRT83, KRT84, KRTAP12-1, KRTDAP, LACTB2, LAMA5, LAMB3, LAMP2, LAPTM4A, LAPTM4B, LAT, LBP, LCAT,
LDAF1, LDB2, LEMD2, LEP, LGALS2, LGALS9, LHB, LHX1, LHX8, LIFR, LIN7B, LMNA, LMNB1, LMO2, LPGAT1, LPIN2, LPP, LRCH4, LRP1, LRP10, LRRC58, LRRC8C, LRRN1, LUC7L, LUC7L3,
LY6D, LY6E, LY6G6D, LYL1, M6PR, MAF, MAFF, MAFG, MAG, MAGEA5P, MAGED1, MAL, MAN1B1, MAP1LC3A, MAP2K3, MAP3K1, MAP3K11, MAP3K4, MAP3K7, MAP6, MAP7D1, MAPK10, MAPK14, MAPKAPK2, MAPKBP1,
MARCKSL1, MAT2A, MBD6, MCAM, MCM5, MDFI, MED20, MED24, MEF2C, MEIS1, MESD, MFSD1, MGAT1, MGAT2, MGAT3, MICOS10, MID1IP1, MIDN, MINDY1, MIS18BP1, MNAT1, MOB1A, MOB1B, MOCS1, MOGAT2,
MORF4L2, MPC1, MPDZ, MPEG1, MPL, MPRIP, MPV17, MRC2, MRPL14, MRPL24, MRPL38, MRPL50, MRPS18A, MST1R, MSX2, MT3, MT4, MTMR7, MTX1, MUC13, MUC3A, MXI1, MYB, MYBL2, MYF6,
MYH4, MYL6, MYO1C, MYO5B, MYRF, MYT1L, NAP1L1, NAPSA, NAV1, NAV2, NBR1, NCOA4, NDN, NDUFA3, NDUFV1, NECAP1, NEDD4, NEDD8, NELL2, NES, NEUROG1, NEUROG3, NFATC2, NFE2, NFE2L1,
NHSL2, NHSL3, NINJ1, NKX2-6, NOP58, NOS3, NOTCH2, NPDC1, NPTX2, NPY4R, NR0B2, NR1I3, NR4A1, NR5A1, NRGN, NRSN1, NRTN, NSF, NSMAF, NSMF, NT5DC3, NUCB1, NUCKS1, OAT, ODC1,
OGT, OLR1, OR13J1, OR4E2, ORMDL3, OSBPL1A, OSTC, OTP, OTULINL, OXT, P4HB, PABPN1, PACSIN1, PAFAH1B2, PAFAH2, PAIP2, PAK2, PAM, PAPOLB, PARP1, PARP2, PAX3, PAX4, PAX8, PCBD1,
PCDHA1, PCDHGA11, PCID2, PCK2, PCMT1, PCNA, PCP2, PCP4L1, PCSK1N, PCYT1A, PDCD2L, PDCD4, PDZK1IP1, PELO, PENK, PER1, PEX13, PEX14, PFKFB1, PFN1, PGAM1, PGRMC1, PHC2, PHGDH, PHLDA2,
PI4K2A, PIGH, PIK3C2G, PIM1, PIP5K1A, PITX1, PKP2, PLA2G1B, PLAC1, PLCB1, PLCG2, PLD1, PLD2, PLGRKT, PLK2, PLK3, PLP1, PMP22, PNLIPRP2, PNRC2, POLA2, POLD1, POLR2A, POR, POU3F3,
PPAT, PPIC, PPIF, PPP3CA, PPP4C, PPT2, PRDX4, PREB, PRKACA, PRKAR1B, PRKAR2A, PROC, PROCR, PRPF8, PRPS1, PRRC1, PRRG2, PRSS3P1, PRTN3, PSCA, PSMC4, PSMD11, PTCRA, PTEN, PTGDR2,
PTGDS, PTGER1, PTGES3, PTH1R, PTPN12, PTPN13, PTPN21, PTPN22, PTPN23, PTPRE, PTPRF, PTPRS, PXN, QKI, QSOX1, RAB11A, RAB25, RAB31, RAB33A, RAB3B, RAD51, RAG1, RARA, RASL11B, RBFOX2,
RBM14, RBM25, RBP1, RBPMS, RCC2, RDH11, REG1B, RELN, RENBP, REPIN1, REPS1, RER1, RETN, RETREG1, RETSAT, REXO1, RFC3, RGS2, RGS6, RHO, RHOA, RHOQ, RIDA, RLBP1, RNF181,
RNF2, RNF20, RNF208, ROBO1, ROBO3, ROCK1, ROR1, RPA3, RPL22, RPL24, RPL34, RPL36AL, RPL37, RPL8, RPN2, RPRD1B, RPS12, RPS17, RPS24, RPS27, RPS28, RPS29, RPS4X, RPS5, RPS6,
RTN3, RUNX2, RUSC1, RUVBL1, S100A1, S100A8, SALL4, SAT1, SBNO1, SCAMP1, SCAMP2, SCD, SCD5, SCGB1A1, SCN1B, SCT, SDSL, SEC62, SEH1L, SELENBP1, SELENOF, SELENOV, SEMA3B, SEMA3F, SEMA4A,
SEMA6C, SENP6, SERPINF1, SERPINF2, SERTAD1, SFRP2, SGCA, SGO1, SH2B1, SH3BGRL, SH3GL3, SHKBP1, SLC16A1, SLC19A1, SLC1A1, SLC23A3, SLC25A1, SLC25A17, SLC25A19, SLC27A5, SLC29A1, SLC2A1, SLC2A4, SLC38A2, SLC39A1,
SLC39A6, SLC3A2, SLC66A2, SLC9A1, SLFN12L, SLK, SLTM, SMARCA5, SMARCD2, SMC2, SMIM20, SMO, SMTN, SMYD2, SNAI2, SNCB, SNORA2C, SNORA3A, SNORA57, SNORA64, SNORA66, SNORA67, SNORD35B, SNORD78, SNORD83B,
SNRPB2, SNRPE, SNX2, SNX3, SNX9, SOAT1, SOCS1, SOCS3, SOD2, SOX10, SOX13, SOX17, SOX18, SOX2, SOX7, SPARCL1, SPEF1, SPICE1, SPIN1, SPRR1B, SPRR2B, SPRR2G, SPTY2D1, SRC, SRP14,
SRPRA, SRSF7, SSB, SSPN, SSR2, SSR3, ST6GALNAC6, STAG1, STAR, STAT3, STAT5A, STAT5B, STEEP1, STMN1, STOM, STT3A, STT3B, SUCLG2, SUGP2, SULF2, SULT4A1, SYNE4, SYPL1, SYT7, TACSTD2,
TAGLN2, TAL1, TAP1, TARDBP, TAX1BP1, TBCEL, TBX15, TCEA2, TCEAL9, TCERG1, TCF21, TCF7L2, TCTA, TEAD1, TENM2, TES, TEX2, TFB2M, TFDP1, TGFB3, TGIF2, TGM3, THRAP3, TIE1, TIGD5,
TLN1, TM7SF2, TMBIM1, TMED1, TMED2, TMED7, TMEM106C, TMEM168, TMEM176A, TMEM176B, TMEM35B, TMEM40, TMEM70, TMSB10, TMSB4X, TNFAIP2, TNFRSF21, TNP2, TNPO1, TOMM40, TOMM7, TOP2A, TP53BP1, TP53I13, TPBG,
TPD52, TPH1, TPI1, TPM2, TRAF4, TRAFD1, TRIB3, TRIM25, TRIM41, TRIM47, TRIM61, TRIO, TRIP6, TSC22D1, TSC22D4, TSPAN13, TSPAN33, TUBA4A, TUBB2B, TUT7, TWIST2, TXNIP, TXNRD1, TYMS, UBA1,
UBA7, UBAP1, UBB, UBC, UBE2E3, UBE2N, UBE2T, UBE2Z, UBE4B, UBFD1, UBN1, UBTF, UBXN11, UCK1, UCK2, UGT1A1, ULK1, UMPS, UNC50, UNG, UPF2, UPK3B, UQCRC2, USO1, USP21,
USP38, USP49, UTRN, VAPA, VCAM1, VCL, VCP, VDR, VEGFC, VKORC1, VLDLR, VMP1, VPS45, VWF, WBP11, WDR13, WDR26, WDR45, WIPI2, WLS, WNT10A, WNT7B, WSB1, XCR1, XPOT,
XPR1, YARS1, YBX2, YBX3, YTHDF3, YWHAB, ZBTB12, ZBTB35, ZBTB7B, ZC3H11A, ZCCHC3, ZCCHC7, ZFAND5, ZFP36, ZFP36L2, ZFP64, ZFP91, ZFPM2, ZFR, ZG16, ZKSCAN1, ZNF865, ZNRF1, ZRANB2, ZYX

Set: 17009876-tableS1a
Study: PMID:17009876
Link: http://genesigdb.org/genesigdb/signaturedetail.jsp?signatureId=17009876-tableS1a
